# regulation of cytokine production

Organism: Homo sapiens
Source: Gene Ontology annotations
Aspect: biological process
Further genes annotated only to more specific terms: 805
Evidence codes: IBA biological aspect of ancestor; IC inferred by curator; IDA direct assay; IEA electronic annotation; ISS sequence or structural similarity; TAS traceable author statement

Any process that modulates the frequency, rate, or extent of production of a cytokine.

Genes annotated directly (15):
- TRAF3 (TNF receptor associated factor 3): involved in, IEA; ISS
- IGF2BP2 (insulin like growth factor 2 mRNA binding protein 2): involved in, IC PMID:9891060; IEA
- IGF2BP1 (insulin like growth factor 2 mRNA binding protein 1): involved in, IC PMID:9891060; IEA
- ACE2 (angiotensin converting enzyme 2): involved in, IC PMID:15380922
- CCN4 (cellular communication network factor 4): involved in, IDA PMID:25281430
- F11R (F11 receptor): involved in, IEA
- LRRC19 (leucine rich repeat containing 19): involved in, ISS; IEA
- IGF2BP3 (insulin like growth factor 2 mRNA binding protein 3): involved in, IC PMID:9891060; IEA
- CASP8 (caspase 8): involved in, ISS; IEA
- LTF (lactotransferrin): involved in, IDA (occurs in fibroblast) PMID:20345905; IEA
- STAT3 (signal transducer and activator of transcription 3): involved in, IEA
- LYN (LYN proto-oncogene, Src family tyrosine kinase): involved in, ISS
- IL12B (interleukin 12B): involved in, TAS PMID:1673147
- GATA3 (GATA binding protein 3): involved in, ISS
- ZFPM1 (zinc finger protein, FOG family member 1): involved in, IEA

Genes annotated directly: involved in, IBA (44):
BCL6 BCL6B BTN1A1 BTN2A1 BTN2A2 BTN2A3P BTN3A1 BTN3A2 BTN3A3 BTNL10P BTNL2 BTNL3 BTNL8 BTNL9 CD276 ERMAP HHLA2 HIC2 ICOSLG LITAF LITAFD MOG PATZ1 PLAGL1 VTCN1
ZBTB1 ZBTB12 ZBTB14 ZBTB17 ZBTB2 ZBTB20 ZBTB25 ZBTB26 ZBTB32 ZBTB33 ZBTB34 ZBTB35 ZBTB37 ZBTB39 ZBTB45 ZBTB49 ZBTB6 ZNF134 ZNF572

Identifier: GO:0001817
Synonyms: regulation of cytokine anabolism; regulation of cytokine biosynthesis; regulation of cytokine formation; regulation of cytokine synthesis
Parent terms: is a regulation of gene expression; is a regulation of multicellular organismal process
Regulates: regulates cytokine production
Child terms with annotated genes: negative regulation of cytokine production (370); positive regulation of cytokine production (506); regulation of cytokine production involved in immune response (97); regulation of vascular endothelial growth factor production (60); regulation of type I interferon production (137); regulation of chemokine production (98); regulation of connective tissue growth factor production (2); regulation of granulocyte macrophage colony-stimulating factor production (16); regulation of hepatocyte growth factor production (2); regulation of type II interferon production (117); regulation of interleukin-1 production (133); regulation of interleukin-10 production (60); regulation of interleukin-12 production (53); regulation of interleukin-13 production (26); regulation of interleukin-15 production (1); regulation of interleukin-16 production (3); regulation of interleukin-17 production (47); regulation of interleukin-18 production (14); regulation of interleukin-2 production (63); regulation of interleukin-21 production (7); regulation of interleukin-22 production (1); regulation of interleukin-23 production (10); regulation of interleukin-27 production (1); regulation of interleukin-3 production (1); regulation of interleukin-4 production (30); regulation of interleukin-5 production (19); regulation of interleukin-6 production (157); regulation of interleukin-7 production (1); regulation of interleukin-8 production (106); regulation of type III interferon production (5); regulation of transforming growth factor beta production (33); regulation of granzyme B production (2); regulation of fibroblast growth factor production (7); regulation of platelet-derived growth factor production (2); regulation of interleukin-33 production (4); regulation of interleukin-37 production (1); regulation of interleukin-34 production (2); regulation of interleukin-32 production (1); regulation of cytokine production involved in inflammatory response (89); regulation of glial cell-derived neurotrophic factor production (2); regulation of macrophage colony-stimulating factor production (7); regulation of tumor necrosis factor superfamily cytokine production (194); regulation of endothelin production (3)
